Organism: Caenorhabditis elegans
Source: Alliance of Genome Resources curated wild-type expression

Genes expressed here (1):
- pnc-1 (nicotinamidase): (Nematoda Life Stage, in situ reporter) PMID:19820182

Structure: Z1.pappaapa
Dorsal uterus; cell of pedigree Z1.pappaapa.
Identifier: WBbt:0004101
Parent terms: is a dorsal uterine precursor cell; is a uv2
